osteogenesis imperfecta type 16
Homo sapiens, Alliance of Genome Resources disease annotations

An osteogenesis imperfecta that has material basis in contiguous gene deletion on chromosome 11p11.

Identifier: DOID:0110345
Synonyms: chromosome 11p11.2 deletion syndrome 91.3-KB; OI16; osteogenesis imperfecta type XVI
Parent terms: is a osteogenesis imperfecta
Evidence codes: IAGP association of genotype and phenotype

Associated genes (1):
- CREB3L1 (cAMP responsive element binding protein 3 like 1): implicated, IAGP
